Organism: Mus musculus
Source: miEAA, KEGG mature

microRNAs (1):
mmu-miR-320-3p

microRNA set: Caffeine metabolism
